# PKA-mediated phosphorylation of key metabolic factors

Organism: Homo sapiens
Source: miEAA, miRPathDB Reactome mature

microRNAs (1):
hsa-miR-3692-3p
